Organism: Homo sapiens
Source: Harmonizome dataset PFOCR Pathway Figure Associations 2024
Set type: pathway
Association: protein-pathway associations extracted from figures in published literature
Measurement: association by literature curation

Genes (13):
ATRIP, MCM5, MCM3, MCM4, ATM, ATR, TIPIN, PCNA, MCM6, POLH, MCM2, H2AX, MCM7

Gene set: PMC2762102__F5
Tim-Tipin dysfunction creates an indispensible reliance on the ATR-Chk1 pathway for continued DNA synthesis (Pathway Figure Optical Character Recognition, )
Study: PMC2762102
Link: https://pfocr.wikipathways.org/figures/PMC2762102__F5.html
